Transcription factor: MGA (MAX dimerization protein MGA)
Species: Homo sapiens
Database: ChEA3 tissue library, pancreas
Content: genes co-expressed with the factor in samples of this tissue

Co-expressed genes (300):
BIRC6, ATM, SETX, H4C2, ERCC6L2, ZNF460, H4C5, H4C4, SYNE1, HERC1, H2BC18, TULP4, NBAS, ZNF124, ZNF525, ZNF451, MPHOSPH9, MAN1A2, SENP5, CEP192, FBXW7, BRWD1, ZZZ3, ANKRD36BP2, SLF2,
ZBTB37, ZNF407, MIB1, EVI5, ALMS1, DNAH14, H2AC20, PUS7L, RIMBP3C, ZBTB11, ZNF543, DMXL1, OMA1, CLASP2, MAP3K4, LIN7C, ZBED6, METTL25, ELF2, KANSL1L, H2BC8, SLC8A1, GDAP2, UBR2, RP1-34B20.21,
ZNF484, RELL1, H2BC4, MYO9A, ZNF28, FER, UBE3A, ULK4, PPEF2, DENND4C, H2AC21, NEK4, H2BC5, UBR1, PARG, ZNF644, H1-4, TRPS1, USP33, RO60, KLHL11, RBM15, KIAA0513, ZNF418, DYRK1A,
ARHGAP5, SMCHD1, CDKAL1, H4C16, VPS50, CEP350, PHF3, RGPD8, ZNF483, FRYL, SENP6, AGTPBP1, PALS2, H2AC12, HECW2, SFMBT2, ZNF417, H2AC11, RP11-403I13.4, RBM39, LRBA, KIAA0586, H3C1, TRPM7, NRSN1,
SDE2, DMXL2, CPLANE1, ZNF808, ZDBF2, TOR1AIP2, ZNF549, RBM23, H2AC8, RLIM, FAM169A, DOP1A, GAPVD1, CEP85L, RABEP1, POMK, RP11-20P5.2, SMG1P1, PIK3C3, ZNF557, CDK13, PLCG2, DNAI4, USP25, PPIP5K2,
RP11-497H16.5, USP15, LNPEP, RAPGEF6, ZNF813, WNK3, ZNF765, ZNF264, SPICE1, MYCBP2, RANBP2, TCEANC, PARGP1, PAFAH1B2, ZNF106, VCPIP1, VPS13A, TPM3P9, ADGRV1, ZNF75A, H3C13, MTR, ZNF587B, PIKFYVE, GIGYF2,
ZNF121, XRN1, PPM1K, RABGAP1L, H2AC4, SMAD2, IBTK, GXYLT1P3, ZNF81, HECTD1, USP47, AC003989.4, SHPRH, ZNF701, VPS8, H1-2, WHAMMP3, ATAD2B, ZNF441, ZNF225, H3C2, PTK2, STRN3, ZNF805, ACAP2,
CTC-360J11.7, ZNF426, NUP210L, ZNF844, LYST, CCDC66, GOLGA8N, STXBP4, WDR7, H2BC3, ZMYM2, HIPK3, MDN1, ASCC3, MATR3, MCTP2, ZNF772, NSFP1, ZNF148, USP34, TESPA1, TBCEL, SMG1P5, PAPOLG, LARP1B,
GUSBP9, PHC3, PTPN4, CDYL, VPS13C, EXOC8, ZNF268, KRTAP10-8, FOCAD, RP11-17E4.1, ARHGAP15, H2BC6, PIK3R3, TASOR, PHACTR2, CTD-2554C21.2, H3C15, H3C14, AGO3, USP37, SMU1, TADA2A, ITK, ZNF470, ZNF468,
PCF11, GOLGA3, DPYSL2, H2BC15, SMARCA5, ZNF518B, INPP5B, H2AC7, RP11-1280N14.3, H2BC7, SMG1P7, AFG2A, NSD1, BIN2P2, AC127070.1, HELZ, ZNF510, DDX6, CEP97, TAOK1, SCML4, H2AC19, RC3H2, UTRN, ZNF570,
VN1R6P, OR4A1P, ZNF347, RP11-823P9.3, INO80D, SKIC3, H2AC17, SYNE3, IRGQ, GPR151, SPECC1, ZNF329, INPP4A, OR8B8, HACE1, CDC42EP3P1, FBXL4, PPP1R9A, TBCK, FGGY, MAS1LP2, R3HCC1L, TNRC18P1, TAF1, DDHD1,
ZMYM4, PPP6R3, SACK1A, VPS13D, OR1I1, TTN, PCM1, CEP78, MED13, H4C11, TIGD1, MCM9, ZNF542P, TOGARAM1, RMND5A, CEP120, AC004945.1, DOCK1, RAB33B, RUFY3, ZNF845, ZNF616, ZSCAN29, KDM5A, TAF1D
